Organism: Homo sapiens
Source: Enrichr library Reactome 2022
Set type: genes taking part in a curated pathway
Resource: https://reactome.org/download-data

Genes (41):
PTPN7, UBB, PEBP1, KSR1, DUSP6, PPP2R5D, MAPK1, ARAF, DUSP9, MAP2K2, UBA52, UBC, MAPK12, DUSP16, DUSP10, DUSP4, PPP2R1B, DUSP5, PAQR3, NRAS, PTPN3, MARK3, BRAF, DUSP12, RPS27A,
RNASE3, DUSP8, PPP2R5A, PPP5C, DUSP2, PPP2CA, PPP2R1A, YWHAB, PPP2R5E, HRAS, PPP2R5B, PPP2CB, DUSP7, MAPK3, MAP2K1, PPP2R5C

Set: Negative Regulation Of MAPK Pathway R-HSA-5675221
